# bcl9

Organism: Homo sapiens
Source: Harmonizome dataset GeneRIF Biological Term Annotations
Set type: biological term
Association: gene-biological term associations from literature-supported statements describing functions of genes
Measurement: association by literature curation

B-cell CLL/lymphoma 9. BCL9 is associated with B-cell acute lymphoblastic leukemia. It may be a target of translocation in B-cell malignancies with abnormalities of 1q21. Its function is unknown. The overexpression of BCL9 may be of pathogenic significance in B-cell malignancies. [provided by RefSeq, Jul 2008] (NCBI Entrez Gene Database, 607)

Genes (8):
- TMEM245 (transmembrane protein 245)
- CTNNB1 (catenin beta 1)
- BCL9L (BCL9 like)
- BCL9 (BCL9 transcription coactivator)
- PYGO2 (pygopus family PHD finger 2)
- TCF7L2 (transcription factor 7 like 2)
- MIR30C2 (microRNA 30c-2)
- LATS2 (large tumor suppressor kinase 2)
